Organism: Homo sapiens
Source: Gene Ontology annotations
Aspect: biological process
Evidence codes: IEA electronic annotation

Genes annotated directly (1):
- BECN1 (beclin 1): involved in, IEA

GO term: cellular response to aluminum ion
Any process that results in a change in state or activity of a cell (in terms of movement, secretion, enzyme production, gene expression, etc.) as a result of an aluminum ion stimulus.
Identifier: GO:0071275
Synonyms: cellular response to aluminium ion; cellular response to aluminum
Parent terms: is a response to aluminum ion; is a cellular response to metal ion
